developmental and epileptic encephalopathy 51
Homo sapiens, Rat Genome Database disease ontology annotations

A developmental and epileptic encephalopathy characterized by onset of intractable seizures and hypotonia in the first days or weeks of life and severely delayed psychomotor development that has material basis in homozygous or compound heterozygous mutation in the MDH2 gene on chromosome 7q11.

Identifier: DOID:0080433
Synonyms: DEE51; early infantile epileptic encephalopathy 51; EIEE51
Parent terms: is a early infantile epileptic encephalopathy; is a autosomal recessive disease; is a developmental and epileptic encephalopathy
Evidence codes: IAGP association of genotype and phenotype

Genes annotated directly (1):
- MDH2 (malate dehydrogenase 2): IAGP from ClinVar; IAGP from OMIM; IAGP from ClinVar PMID:17576681; 2 more
